Organism: Drosophila melanogaster
Source: FlyEnrichr library GO Biological Process GeneRIF
Set type: genes linked to the term through PubMed papers that mention both

Genes (9):
Brd, fog, foi, FoxL1, neur, Rab35, sna, sqh, T48

Gene set: mesoderm morphogenesis (GO:0048332)
